Loeys-Dietz syndrome
Homo sapiens, Enrichr library Rare Diseases AutoRIF ARCHS4 Predictions

Set type: genes associated with a disease
Resource: https://amp.pharm.mssm.edu/geneshot/

Genes (200):
ABL1 ACTN1 ADAM33 ADAMTS2 ADGRA2 AHNAK ANGPTL2 ANO6 ANXA6 ARHGEF17 ATP2B4 ATP8B2 BGN BMP1 C1R C1S CALD1 CALU CAVIN1 CCDC80 CCN2 CD151 CD248 CD81 CDC42BPB
CDH11 CHPF2 CKAP4 CLIC4 CLMP CNOT12 COL12A1 COL16A1 COL1A1 COL1A2 COL3A1 COL4A2 COL5A1 COL5A2 COL6A1 COL6A2 COL6A3 COPZ2 CREB3L1 CRIM1 CRTAP CSRP1 CTHRC1 CYBRD1 CYTH3
DAB2 DDR2 ECE1 EFEMP2 EHD2 ELN EMILIN1 ENG EPAS1 EVC EXT1 FBLN2 FBLN5 FBN1 FKBP10 FKBP9 FLNA FN1 FNDC3B FRMD6 FSTL1 GAS6 GASK1B GNG12 H6PD
HDLBP HEG1 HTRA1 IGFBP4 IGFBP6 IGFBP7 IL13RA1 IL6ST ISLR ITGA11 ITGB1 ITGB5 ITGBL1 JCAD KANK2 KIF13A KIRREL1 LAMA2 LAMA4 LAMB1 LAMB2 LAMC1 LAMP1 LASP1 LATS2
LIMS2 LMNA LMO7 LOX LOXL1 LOXL2 LPAR1 LRP1 LRP10 LRRC32 LTBP1 LTBP2 MAP4 MARVELD1 MICAL2 MMP14 MMP2 MPRIP MRC2 MRGPRF MXRA5 MXRA8 MYH9 MYL9 MYLK
MYO1C MYOF NBL1 NDST1 NEK7 NFE2L1 NIBAN2 NID1 NID2 NOTCH2 NTN4 NUCB1 OSMR PALLD PALM2AKAP2 PARVA PCDHGA12 PCOLCE PDGFRB PLOD1 PLXNB2 PLXND1 PODN POFUT2 PRRX1
PTK7 PTPRM PXDC1 PXDN RAB11FIP5 RCN3 RECK RPS6KA2 RRAS RRBP1 SASH1 SCARF2 SDF4 SEC24D SEC61A1 SERPINH1 SH3PXD2A SLC12A4 SLIT3 SMTN SNX33 SNX9 SORBS3 SPARC SSC5D
SVEP1 SYDE1 TAGLN TBC1D2B TEAD1 TGFBR2 TGOLN2 THBS1 THBS2 TIMP2 TLN1 TMBIM1 TNS1 TNS2 TNS3 TPM2 TPM4 TRAM2 TRIO TSPAN9 VASN WDR1 ZC3H7B ZCCHC24 ZNF469
